Organism: Homo sapiens
Source: miEAA, NPInter precursor

microRNAs (2):
hsa-mir-107, hsa-mir-6838

microRNA set: ARL16
